# RBPJ (recombination signal binding protein for immunoglobulin kappa J region)

Organism: Homo sapiens
Source: ChEA3, Enrichr query co-occurrence library
Content: the 300 genes that most often appear with the factor in gene lists submitted for enrichment analysis

Co-occurring genes (298):
NCOA3, BHLHE40, HOOK2, DDR2, TRAF3, PXDN, EGR1, HIF1A, JUN, LRIG1, MYC, AURKB, PDPK1, KLF6, CD44, CDKN1A, VIM, CTDSP2, HHAT, TCF7L2, SGK1, FOS, SMAD3, DPYSL2, PRNP,
NAMPT, DUSP6, NR3C1, DLEC1, MCL1, JARID2, ID2, DDIT4, TXNIP, CDK6, RTN4, NDRG1, POLR1G, ZFP36L1, HOOK1, KLF4, CCND1, HSP90AA1, ACTB, PIK3R1, EPRS1, AHNAK, PKM, FOXP1, YWHAZ,
HNRNPU, DUSP12, STAT1, FLNB, NFIB, ALCAM, VEGFA, BTG1, DHX15, FN1, ANXA2, ITM2C, CLIC4, ZEB2, CEBPB, STAT3, TBL1XR1, CTNNB1, SLC38A2, GNPDA1, PKN1, CCND2, CITED2, ATF3, THBS1,
SLC2A1, IQGAP1, NFKB1, NFIA, DNPEP, ARID5B, PFKFB3, SLC2A3, JUNB, LDHA, IL6ST, POLR1B, VCAN, ZFP36L2, NFKBIA, MBNL1, CD9, FOXO3, ITGB1, RORA, DST, FOSL2, NAP1L1, TNPO1, HMGA1,
PABPC1, ANXA1, HMGB1, HSPA8, TFRC, MRPS7, TNS3, ENO1, PHLDA1, HMGB2, MYH9, MXI1, BTG2, PLPP3, TSC22D1, FGFR1, SMAD7, TGFBR2, WSB1, EPAS1, PLPPR3, GLUL, APP, S100A10, TGFBI,
TMPO, SOX4, FTH1, GADD45B, LBR, TIMP2, SLC38A1, SOCS3, IVNS1ABP, RUNX1, ETS1, LMNA, ACTN1, LGALS3, BCL6, LPP, CFLAR, KLF9, PRDM1, MARCKS, LONP1, SP3, MRPS12, HNRNPA2B1, GAPDH,
BNIP3L, ID3, FYN, ITGAV, CTSC, NFE2L2, NPM1, CTSB, IGF1R, MTCH1, SERPINB8, AHR, ENAH, ZFHX3, CLTC, JMJD1C, ETS2, PRKCSH, TUBA1A, BCL2, PRKCA, ARRDC3, ADD3, DDX3X, TIMP3,
MEF2C, KLF10, KIF5B, CXXC1, NEDD4L, NIBAN1, CSTB, LMNB1, NCOR2, ITGA6, GATD3, LGALS1, ALDOA, RRM2, BASP1, PITRM1, PTMA, CELF2, HSPH1, DEK, RYBP, EIF4A2, PTEN, WNK1, TGIF1,
PGK1, DAB2, ASPH, ABCA1, TNFAIP3, ATP2A2, MACF1, CELSR1, CBX5, NRP1, CAV1, MATR3, HSPD1, ATP1B1, RBMS1, RHOB, PBX1, BCAT1, IRF2BP2, TCF12, SERPINE1, HSPA5, UBC, GADD45A, DUSP4,
SERBP1, KCTD12, CREB1, B2M, ENC1, IER3, CAPN2, GNAS, ADM, RBM39, CTBP2, NFIL3, SP1, SLC6A6, JAG1, ETV5, ARID1A, ZEB1, SF3B1, ACTG1, CAPG, HMOX1, MT2A, RAB8B, TRPS1,
MARCKSL1, CXCR4, GSN, EEF1A1, ATXN1, CEBPD, CNN3, AKAP12, JUND, FNDC3B, PPP3CA, TXNRD1, RND3, SOX9, XPO1, CHD7, ERRFI1, IRS2, VCL, LAMC1, STMN1, CALD1, CHD9, BRIP1, TPM1,
PFKP, RGS2, CCN1, DNAJB6, HIVEP2, HSP90AB1, TUBB2A, EIF4G2, EMP1, UTRN, PSAT1, LRRFIP1, CHD2, EFNA2, MAP4K4, UBE2D3, TEAD1, IRF1, RAD21, SMARCA2, SET, TOP1, MKI67
